Gene list: PWWP domain
Organism: Homo sapiens
Source: Harmonizome dataset InterPro Predicted Protein Domain Annotations
Set type: protein domain
Association: protein-protein domain associations by sequence similarity to domain signatures
Measurement: association by computational motif search
Link: https://www.ebi.ac.uk/interpro/entry/IPR000313

Genes (23):
- BRD1 (bromodomain containing 1)
- BRPF1 (bromodomain and PHD finger containing 1)
- BRPF3 (bromodomain and PHD finger containing 3)
- DNMT3A (DNA methyltransferase 3 alpha)
- DNMT3B (DNA methyltransferase 3 beta)
- GLYR1 (glyoxylate reductase 1 homolog)
- HDGF (heparin binding growth factor)
- HDGFL1 (HDGF like 1)
- HDGFL2 (HDGF like 2)
- HDGFL3 (HDGF like 3)
- MBD5 (methyl-CpG binding domain protein 5)
- MSH6 (mutS homolog 6)
- NSD1 (nuclear receptor binding SET domain protein 1)
- NSD2 (nuclear receptor binding SET domain protein 2)
- NSD3 (nuclear receptor binding SET domain protein 3)
- PSIP1 (PC4 and SRSF1 interacting protein 1)
- PWWP2A (PWWP domain containing 2A)
- PWWP2B (PWWP domain containing 2B)
- PWWP3B (PWWP domain containing 3B)
- ZCWPW1 (zinc finger CW-type and PWWP domain containing 1)
- ZCWPW2 (zinc finger CW-type and PWWP domain containing 2)
- ZMYND11 (zinc finger MYND-type containing 11)
- ZMYND8 (zinc finger MYND-type containing 8)
